# aerobic electron transport chain (GO:0019646)

Organism: Homo sapiens
Source: miEAA, GO Annotations indirect mature

microRNAs (25):
- hsa-miR-1281
- hsa-miR-1304-3p
- hsa-miR-1307-3p
- hsa-miR-1915-3p
- hsa-miR-192-5p
- hsa-miR-215-5p
- hsa-miR-222-3p
- hsa-miR-4284
- hsa-miR-4485-5p
- hsa-miR-4638-5p
- hsa-miR-4726-3p
- hsa-miR-4772-3p
- hsa-miR-498-5p
- hsa-miR-548ac
- hsa-miR-548bb-3p
- hsa-miR-548d-3p
- hsa-miR-548h-3p
- hsa-miR-548z
- hsa-miR-643
- hsa-miR-6722-5p
- hsa-miR-6741-3p
- hsa-miR-6764-5p
- hsa-miR-6778-3p
- hsa-miR-6840-3p
- hsa-miR-6890-3p
